Organism: Schizosaccharomyces pombe
Source: Gene Ontology annotations
Aspect: biological process
Evidence codes: IBA biological aspect of ancestor; IEA electronic annotation

Genes annotated directly (2):
- fip1 (Fe permease Fip1): involved in, IEA; IBA
- pcl1 (Fe(2+) transporter Pcl1): involved in, IEA

Further genes annotated to more specific terms (8):
- abc3 (multi drug resistance-associated protein abc3)
- atm1 (ABC family Fe transporter Atm1)
- fet4 (iron/zinc ion transporter)
- fio1 (Fe transporter/Cu oxidase Fio1)
- mmt1 (mitochondrial iron ion transporter)
- mrs3 (mitochondrial iron ion transporter)
- SPOM_SPAC4G8.08 (mitochondrial iron ion transporter)
- str3 (siderophore-Fe(3+) transporter Str3)

GO term: iron ion transmembrane transport
A process in which an iron ion is transported from one side of a membrane to the other by means of some agent such as a transporter or pore.
Identifier: GO:0034755
Synonyms: iron ion membrane transport; transmembrane iron transport
Parent terms: is a iron ion transport; is a monoatomic cation transmembrane transport
Child terms with annotated genes: heme transmembrane transport (2); iron import into the mitochondrion (3); iron ion import across plasma membrane (4); iron-sulfur cluster transmembrane transport (1)
